spermine catabolic process (GO:0046208)
Homo sapiens, miEAA, GO Annotations indirect mature

microRNAs (31):
- hsa-miR-8079
- hsa-miR-4667-3p
- hsa-miR-548c-3p
- hsa-miR-891a-3p
- hsa-miR-4317
- hsa-miR-5699-3p
- hsa-miR-1234-3p
- hsa-miR-1470
- hsa-miR-6867-3p
- hsa-miR-143-5p
- hsa-miR-7107-5p
- hsa-miR-5693
- hsa-miR-4469
- hsa-miR-378a-5p
- hsa-miR-564
- hsa-miR-7113-3p
- hsa-miR-4685-3p
- hsa-miR-4713-5p
- hsa-miR-6821-3p
- hsa-miR-136-3p
- hsa-miR-6778-3p
- hsa-miR-4695-5p
- hsa-miR-6790-3p
- hsa-miR-6513-3p
- hsa-miR-4503
- hsa-miR-4421
- hsa-miR-6499-3p
- hsa-miR-1245a
- hsa-miR-629-3p
- hsa-miR-4287
- hsa-miR-6792-5p
